Organism: Homo sapiens
Source: miEAA, miRTarBase mature

microRNAs (12):
- hsa-miR-574-5p
- hsa-miR-8068
- hsa-miR-4433a-5p
- hsa-miR-759
- hsa-miR-4433b-5p
- hsa-miR-147a
- hsa-miR-4646-3p
- hsa-miR-4455
- hsa-miR-124-3p
- hsa-miR-6867-5p
- hsa-miR-6818-5p
- hsa-miR-5010-3p

microRNA set: CDH12
